Cytotoxic T cell, Heart
Mus musculus, CellMarker 2.0

Cell Ontology: CL:0000910
Papers: Single-Cell RNA Sequencing to Dissect the Immunological Network of Autoimmune Myocarditis. Circulation 2020 (PMID 32431172)
Tissue: Heart
Condition: normal

Marker genes (3):
- Cd8a (CD8 subunit alpha): experiment (PMID 32431172)
- Lef1 (lymphoid enhancer binding factor 1): experiment (PMID 32431172)
- Ms4a4b (membrane-spanning 4-domains, subfamily A, member 4B): experiment (PMID 32431172)
